chronic mucocutaneous candidiasis
Homo sapiens, Harmonizome dataset DISEASES Text-mining Gene-Disease Association Evidence Scores

A candidiasis that refers to a heterogeneous group of disorders characterized by recurrent or persistent superficial fungal infections located_in skin, located_in mucous membrane, or located_in nail due to T-cell defects, has-agent Candida species and has_symptom scaling of skin lesions, has_symptom thickening of nails, has_symptom swollen periungal tissue, and has_symptom scarring of the scalp. (Human Disease Ontology, DOID_2058)

Set type: disease
Association: gene-disease associations from automated text-mining of biomedical literature
Measurement: association by text-mining

Genes (47):
AIRE CARD9 STAT1 IL22 IL17F IL17RA PFKL IL12RB1 STAT3 IL17A REG3G CLEC6A CST1 PKP1 TLR2 PIAS1 PPAN TRIM24 DOCK8 CCR6 CD79A IL23R GFI1 PHGDH KRT17
SYK PTPN12 TLR6 PTPRD IL2RG BCL10 CD4 JUP IFNGR1 MALT1 MRC1 ATRX TLR1 PTPN11 IL2 MYH9 LGALS4 PTH DES ALLC MPO DDC
